GO term: pyrimidine ribonucleotide metabolic process
Species: Homo sapiens
Database: Gene Ontology annotations
Description: The chemical reactions and pathways involving a pyrimidine ribonucleotide, a compound consisting of nucleoside (a pyrimidine base linked to a ribose sugar) esterified with a phosphate group at either the 3' or 5'-hydroxyl group of the sugar.
Identifier: GO:0009218
Synonyms: pyrimidine ribonucleotide metabolism
Parent terms: is a pyrimidine nucleotide metabolic process; is a ribonucleotide metabolic process
Child terms with annotated genes: pyrimidine ribonucleotide biosynthetic process (24); pyrimidine ribonucleotide catabolic process (13); CMP metabolic process (11); CTP metabolic process (18); TMP metabolic process (3); UDP metabolic process (9); UMP metabolic process (17); UTP metabolic process (11); CDP metabolic process (2)
Aspect: biological process
Evidence codes: IEA electronic annotation

Genes annotated directly (1):
- CDA (cytidine deaminase): involved in, IEA

Further genes annotated to more specific terms (34):
NME5 UPB1 NME2 DPYS NT5M UPP1 CTPS1 ENTPD5 NME6 NME1 DPYD ENTPD6 AK5 DHODH NME9 NME3 AK3 NME7 ENTPD4 NT5C3A CAD UMPS ENTPD7 NT5C DCK
CMPK1 UCKL1 UPP2 UCK1 NME4 UCK2 CTPS2 AK9 UPRT
